Cell type: T cell, Lymphoid tissue
Species: Mus musculus
Database: CellMarker 2.0
Cell Ontology: CL:0000084
Tissue: Lymphoid tissue
Condition: normal

Marker genes (6):
- Cd2 (CD2 antigen): company (PMID )
- Cd3e (CD3 antigen, epsilon polypeptide): reported as CD3; company (PMID )
- Cd5 (CD5 antigen): company (PMID )
- Cd6 (CD6 antigen): company (PMID )
- CD90.1/CD90.2: company (PMID )
- Ptprc (protein tyrosine phosphatase receptor type C): company (PMID )
